Organism: Homo sapiens
Source: miEAA, GO Annotations indirect mature

microRNAs (38):
hsa-miR-1-3p hsa-miR-10a-5p hsa-miR-10b-5p hsa-miR-149-5p hsa-miR-155-5p hsa-miR-19a-3p hsa-miR-19b-3p hsa-miR-218-1-3p hsa-miR-218-2-3p hsa-miR-2392 hsa-miR-26b-5p hsa-miR-29b-2-5p hsa-miR-3134 hsa-miR-335-3p hsa-miR-335-5p hsa-miR-339-5p hsa-miR-3620-3p hsa-miR-3919 hsa-miR-3942-3p hsa-miR-4690-5p hsa-miR-4711-3p hsa-miR-4720-5p hsa-miR-4756-3p hsa-miR-4764-5p hsa-miR-5002-5p
hsa-miR-506-5p hsa-miR-5690 hsa-miR-6077 hsa-miR-615-3p hsa-miR-6165 hsa-miR-6510-5p hsa-miR-659-3p hsa-miR-6748-3p hsa-miR-7-5p hsa-miR-7152-3p hsa-miR-8066 hsa-miR-8069 hsa-miR-892c-5p

microRNA set: forebrain neuron development (GO:0021884)
